microRNA: hsa-miR-936
Species: Homo sapiens
Database: DIANA-TarBase v9

Targets supported by qCLASH (1):
- MT-ND2 (mitochondrially encoded NADH dehydrogenase 2)
